# pyramidal layer of S

Organism: Mus musculus
Source: Enrichr library Allen Brain Atlas
Set type: genes expressed above or below the brain average in a brain structure
Resource: http://www.brain-map.org/

Up-regulated or higher (301):
Gpsm3, Hsh2d, Ndst3, Pole4, Kremen1, Hnrnpul2, Pik3ap1, Cnnm3, Dars1, Exoc6b, Notum, Entrep2, Tbc1d7, Washc3, Ubox5, Zfp512, Npr3, Siglecg, Kpna3, Pdlim1, Dbt, Zfp281, Ash1l, Ar, ZNF648,
Lima1, Cnih2, Bmp4, Rras, Gabra2, Shisa6, Fibcd1, Traip, Arid4b, Mcm7, Cetn2, Sh3bp5, Prpf39, Gnptab, Ros1, Fkrp, Colgalt1, Osbpl6, Ttll9, Ripor2, Tmem247, Thra, Ubxn2b, Yme1l1, Pibf1,
Ptpru, Zdhhc23, Mc2r, Man1a, Slc52a2, Nr3c2, Ddx25, Ptges3l, Lysmd4, Tnfaip8l3, Srp14, Slc8a1, Pnkp, Creb3l4, Cldn9, Hic1, Cr1l, Terf2ip, Dhrs1, Efna3, Tnnt3, Zc3h14, Uncx, Tfdp1, Pth2r,
Luzp2, Dab2ip, Stom, B3galt2, Fancg, Bhlhe40, Rai14, Rock1, Ern2, Adam7, Cnih3, Zbtb33, Zranb3, Extl1, Apbb1ip, Ubiad1, Ascc1, Ctdp1, Stx11, Topors, Tle1, Fn1, Ocrl, Slc39a1, Setd4,
Dab1, Ankra2, Socs2, Arsa, Gmip, Chrna5, Akirin1, Glis1, Zhx3, Ftsj3, Llgl2, Dcn, KIAA0101, Chst8, Ppid, Fbxl18, Snx30, Gng10, Rab8b, Gpkow, Tmem200a, Ptprg, ZNF226, Camk1g, Alox12b,
Slc9a4, Wrap53, Cyb5r1, Vps26a, Tmem150c, Tmem74, Vma12, Slc9a2, Cdh20, Cebpa, Slc4a7, Mmadhc, Nrp1, Rchy1, Grp, Jag2, Cd68, Gpr176, Ddx54, Sec16a, ZNF236, Apex1, Phip, Ldb2, Pkp2,
Cacng8, Aacs, Chrd, Dcbld2, Pias4, Dzip1l, Med24, Rnft2, Yipf3, Pfkfb4, Eed, Cd6, Cd40, Tex10, Gabra5, Nr3c1, Zfp593, Ccn3, Pdk1, Lyar, Gpn1, Dock4, Fsd2, Zfp260, Gtf2h4,
Mstn, Atxn7l1, Cyp8b1, Gmpr2, Pcsk5, Clcn2, Agbl4, Zbtb10, Lpcat3, Iqgap2, Chsy3, Ncbp1, Ppp1r15b, Ctnnd2, Dusp4, Sgsh, Pla2g4f, A1cf, Podnl1, Lxn, Nppc, Ptcra, Rgs14, Ctsg, Rxfp1,
Slc35a4, Arx, Ager, C6ORF141, Cdca2, Dio3, Top2b, Foxn2, Tmem167b, Zfp830, Txndc15, Gdf5, Uimc1, Epha6, Ribc2, Tspan32, Gmppb, Nfkbiz, Cpsf4, Flad1, Crim1, Rgs3, Arhgap12, Hunk, Brd9,
Dr1, Gpr161, Zfp428, Col7a1, Pard3b, Samd7, Akap13, Trpc4, Rcvrn, Arfgap3, Pde11a, OR13C8, Nudt14, Dscaml1, Parm1, Mapk7, Myadm, Snx25, St6galnac3, Cldn23, Prpf38a, Gosr1, Nmd3, Thbs4, Efhb,
Ngf, L3mbtl3, Kif27, Ptpdc1, Xab2, Sipa1l3, Aasdh, Gpr21, Sstr4, Fam149b, Entpd1, Srsf7, Ksr1, Pde1a, Ptx3, Epha7, Zhx1, Fem1a, C1ORF116, Bmal2, Ppp6c, Mtmr1, Cpt1c, Lct, Fsd1l,
Spink8, Arhgap26, Xkr7, Tspan13, Rab26, Itga4, Sh3rf1, Ykt6, Myo9b, Grin2d, Plpp6, Cdrt4, Mdga2, Ndst4, Drd5, Tle4, Ift56, Trpm8, Rbm14, Fbf1, Ust, Zbtb16, Cobll1, Skic8, Gpd2,
C4ORF26

Down-regulated or lower (300):
A2m, Abcc12, Abhd4, Actr5, Acyp2, Adam11, Adamts5, Adora3, Agtrap, Akap12, Akna, Amy2b, Ankfn1, Ano6, Antkmt, Anxa1, Anxa2, Anxa5, Apln, Arhgap36, Arhgef15, Arhgef40, Arrdc5, Art3, Asb1,
Atoh1, Atpsckmt, Avil, Bean1, Bmx, Bpnt2, Btbd16, C1ORF192, C20ORF141, C6ORF118, C9ORF116, Cacna2d2, Cacng4, Calb2, Carns1, Casq2, Cast, Cavin4, Ccdc78, Cdh23, Cdh7, Cdr2, Cfh, Chd7, Clcn5,
Clec14a, Clec5a, Col11a1, Col15a1, Col4a5, Cpt1a, Csdc2, Cst11, Ctnnal1, Cyb5d1, Cyth4, Dck, Ddc, Ddr1, Derl3, Dhrs13, Dnmt3a, Dnmt3b, Dock11, Dok7, Dpy19l4, Drd2, Ece2, Edil3, Efhc2,
Ehd2, Endog, Enpep, Entpd2, Epha8, Erich6b, Esrrg, Ezr, F11, FAM127A, Fam149a, Fam3b, Fbxl13, Fbxw10, Fgf23, Fhdc1, Foxj1, Frem2, Frs3, G6pdx, Gabrg1, Gabrq, Gbe1, Gfral, Gjd4,
Gk2, Gkap1, Glb1l, Gli1, Glp1r, Glra1, Gnai3, Gnb3, Gpha2, Gpr139, Gpr141, Gpr153, Gpr65, Gpx1, Gria4, Grid2ip, Gsx1, Hapln2, Haus4, Hbp1, Hcn3, Hectd3, Hfm1, Hhatl, Hjv,
Idh2, Il15ra, Iqcf1, Isl1, Itga3, Itgad, Itgb1, Itih3, Itm2a, Jund, Kcnh2, Kcnj10, Kctd9, Klhdc8b, Klhl25, Klk6, Krtdap, Kyat1, Lingo4, Lipa, Lrch1, Lrig1, Lrp2bp, Lrrc10, Lrtm2,
Ltbp3, Ltc4s, Mab21l1, Ebf3, Marchf8, Mavs, Micall2, Minar1, Mmel1, Mmp15, Mob3b, Morc4, Mpzl3, Mrap2, Mrgprg, Mrpl19, Musk, Mxra8, Myo10, Myom2, Nanos3, Nfatc1, Nfkb2, Nod1, Nodal,
Nova1, Nrg4, Oas1b, Odad1, Opn3, Or10v1, Or52b4, Or52h1, OR7A17, Otop3, P2rx6, Padi2, Pank2, Pappa, Pappa2, Parva, Pcdh9, Pcdha7, Pcolce2, Pcsk6, Pcyt1a, Pdgfrl, Pdp2, Penk, Pgpep1l,
Phactr4, Phex, Phox2a, Pip5kl1, Pkd1l1, Pknox1, Plaat1, Plb1, Plcd4, Plce1, Pld5, Plekhg2, Plin3, Plod1, Plpp4, Poc1b, Postn, Ppp4r1, Ppy, Prdx4, Prps1l1, Prrx2, Rasa4, Rasgrp3, Rec8,
REG1B, Ret, Rinl, Rrad, Rtl3, S100a6, Sack1e, Samhd1, Scg2, Scgb3a1, Scn10a, Scn4b, Sdc2, Serpind1, Spp1, Sit1, Slc18a2, Slc1a7, Slc25a25, Slc28a3, Slc34a1, Slc4a2, Slc7a10, Slc8a3, Sox13,
Sparc, Spast, Spata20, Spats1, Srebf1, Steap2, STRA13, Sufu, Sult6b1, Sv2c, Tacr1, Tafa4, Taok2, Tas1r3, Tbc1d4, Tceal7, Tfpi, Tigd4, Timp1, Tjp3, Tlr2, Tmc7, Tmco1, Tmem145, Tmem209,
Tnip3, Tpcn2, Trex2, Tspan4, Tspan8, TSSK1B, Ttc39a, Ttf2, Ubxn10, Uts2, Vat1, Vat1l, Vav1, Vwa5b2, Vwf, Wdfy4, Zdhhc22, Zfhx3, Zfhx4, Zfp276, Zfp423, Zfp521, Zfp608, Zfp618, ZNF205
